spleen
Danio rerio, ZFIN single-gene phenotypes, by affected structure or process

Organ that filters the blood removing defective blood cells.  The spleen is a dark red organ, located in the peritoneal cavity, adjacent to one of the liver lobes. The spleen consists of red pulp composed of erythrocytes and thrombocytes and white pulp, composed of macrophages, reticular cells and reticulin fibers.

Identifier: ZFA:0000436
Parent terms: is a compound organ; part of immune system; part of hematopoietic system; part of pleuroperitoneal region
Aspect: zebrafish anatomy

Genes whose perturbation gives this phenotype (21):
- ackr5 (atypical chemokine receptor 5): (increased size) ackr5<bns289/bns289> ZDB-PUB-200825-9
- atm (ATM serine/threonine kinase): (cystic) atm<zf3863/zf3863> (TU) ZDB-PUB-220226-4; (increased size) atm<zf3863/zf3863> (TU) ZDB-PUB-220226-4
- cdt1 (chromatin licensing and DNA replication factor 1): (decreased size) cdt1<zju601/zju601> (AB) ZDB-PUB-231114-23
- csf1ra (colony stimulating factor 1 receptor, a): (macrophage decreased amount) csf1ra<j4blue/j4blue>; w200Tg ZDB-PUB-150711-2
- dhx58 (DExH-box helicase 58): (decreased amount) dhx58<ihbybz001/ihbybz001> (AB) ZDB-PUB-220820-6
- epb41b (erythrocyte membrane protein band 4.1b): (increased size) epb41b<tm303c/tm303c> (AB) ZDB-PUB-021029-1
- foxp3a (forkhead box P3a): (increased size) foxp3a<um252/um252> (AB) ZDB-PUB-171028-22; (lymphocyte increased amount) foxp3a<um252/um252>; cz2Tg ZDB-PUB-171028-22
- gba1 (glucosylceramidase beta 1): (increased size) gba1<sa1621/sa1621>; gz15Tg ZDB-PUB-141019-3
- hexb (hexosaminidase subunit beta): (hexosaminidase activity decreased process quality) hexb<re04/re04> ZDB-PUB-190530-9; (oligosaccharide increased amount) hexb<re04/re04> ZDB-PUB-190530-9
- irf8 (interferon regulatory factor 8): (myeloid cell decreased amount) irf8<st95/st95>; gl22Tg ZDB-PUB-200108-23
- malat1: (absent) malat1<zf3250Tg/zf3250Tg> ZDB-PUB-190507-8
- npc2.1 (NPC intracellular cholesterol transporter 2, tandem duplicate 1): (decreased amount) npc2.1<waw302/waw302> (TL) ZDB-PUB-210515-9
- prkdc (protein kinase, DNA-activated, catalytic subunit): (absent) prkdc<yu27/yu27> (AB) ZDB-PUB-160828-5; (decreased size) prkdc<yu27/yu27> (AB) ZDB-PUB-160828-5
- rag1 (recombination activating 1): (decreased amount) rag1<t26683/t26683> ZDB-PUB-170916-1
- rargb (retinoic acid receptor, gamma b): (agenesis) WT + MO1-rargb ZDB-PUB-120928-22; (decreased size) WT + MO1-rargb ZDB-PUB-120928-22
- runx1 (RUNX family transcription factor 1): (B cell decreased amount) runx1<hg1/hg1>; zf411Tg ZDB-PUB-180727-5; (B cell decreased amount) runx1<hg1/hg1>; sd19Tg ZDB-PUB-180727-5
- sirt1 (sirtuin 1): (inflamed) sirt1<yu28/yu28> (AB) ZDB-PUB-190808-4; (inflammatory response increased occurrence) sirt1<yu28/yu28> (AB) ZDB-PUB-190808-4
- slc25a20 (solute carrier family 25 member 20): (iron cation increased distribution) slc25a20<nii7/nii7> (AB) ZDB-PUB-241210-1
- stat5a (signal transducer and activator of transcription 5a): (male organism decreased amount) stat5a<mdu022/mdu022> ZDB-PUB-230904-64; (decreased amount) stat5a<mdu022/mdu022> ZDB-PUB-230331-45; (increased amount) stat5a<mdu022/mdu022> ZDB-PUB-230331-45; 1 more
- tlx1 (T cell leukemia homeobox 1): (absence of anatomical entity) tlx1<zf3888/zf3888> ZDB-PUB-221210-14; (absent) tlx1<cq202/cq202> ZDB-PUB-191106-10; (absent) tlx1<cq201/cq201> ZDB-PUB-191106-10; 1 more
- vgll4b (vestigial-like family member 4b): (nucleate erythrocyte increased amount) vgll4b<zf3437/zf3437> ZDB-PUB-190921-4; (iron atom decreased amount) vgll4b<zf3437/zf3437> ZDB-PUB-190921-4; (increased size) vgll4b<zf3437/zf3437> ZDB-PUB-190921-4
